AHR (Homo sapiens): relations recorded in curated interaction databases

AHR interacts with AIP (IntAct/BioGRID/HPRD) [PMID 9083006, 9111057, 9837941, 10986286, 11013261, 12065584 and 2 more]; ANAPC16 (BioGRID) [PMID 33961781]; AR (BioGRID/HPRD) [PMID 17392787, 19815066, 25908644]; ARFGAP2 (BioGRID) [PMID 33961781]; ARNT (BIND/IntAct/BioGRID/HPRD) [PMID 7488247, 7628454, 8065341, 8384309, 8619634, 8621524 and 23 more]; ARNT2 (BioGRID) [PMID 18096572]; BAG5 (BioGRID) [PMID 32850835]; BMAL1 (BioGRID/HPRD) [PMID 9079689]; BRCA1 (BioGRID) [PMID 18259752, 34591612]; BTF3L4 (BioGRID) [PMID 33961781]; CCDC43 (BioGRID) [PMID 33961781]; CCNT1 (BioGRID/HPRD) [PMID 12917420]; CFAP184 (BioGRID) [PMID 33961781]; CHMP1A (BioGRID) [PMID 33961781]; CHMP3 (BioGRID) [PMID 33961781]; CLEC11A (BioGRID) [PMID 33961781]; CLEC16A (BioGRID) [PMID 36538041]; CMSS1 (BioGRID) [PMID 33961781]; COPS5 (BioGRID) [PMID 27060206]; CTNNB1 (IntAct/DIP/BioGRID) [PMID 19651607, 23174221, 31675361]; CUL3 (BioGRID) [PMID 35563538]; CUL4B (DIP/BioGRID/HPRD) [PMID 17392787, 19651607]; CYP1B1 (BioGRID) [PMID 26944194]; DAP3 (BioGRID/HPRD) [PMID 10903152]; DDB1 (IntAct/DIP/BioGRID) [PMID 17392787, 19651607].
AHR interacts with DNAJA2 (BioGRID) [PMID 33961781]; E2F1 (BioGRID) [PMID 18524851]; EGLN3 (BioGRID) [PMID 26972000]; EIF3J (BioGRID) [PMID 33961781]; EMG1 (BioGRID) [PMID 33961781]; EP300 (BioGRID/HPRD) [PMID 10999956, 17392787, 21988832]; ESR1 (BioGRID/HPRD) [PMID 9611253, 10620335, 12612060, 15837795, 17392787, 19460354 and 1 more]; ESRRA (IntAct) [PMID 18509053]; FHL2 (BioGRID) [PMID 19015043]; FOXA1 (BioGRID) [PMID 22596188]; GNA13 (BioGRID) [PMID 19390533]; GTF2F1 (BioGRID) [PMID 8794892]; GTF2F2 (BioGRID/HPRD) [PMID 8794892]; HSP90AA1 (DIP/BioGRID/HPRD) [PMID 8089152, 9083006, 9111057, 9390191, 10617682, 11013261 and 1 more]; HSPA8 (BioGRID) [PMID 27684187]; HSPB8 (BioGRID) [PMID 33961781]; ICAM1 (BioGRID) [PMID 33961781]; IL12RB1 (BioGRID) [PMID 33961781]; INF2 (BioGRID) [PMID 33961781]; IQCN (IntAct/BioGRID) [PMID 28514442, 33961781]; IVNS1ABP (BioGRID) [PMID 16582008]; KIF14 (BioGRID) [PMID 31586073]; KLHDC4 (BioGRID) [PMID 33961781]; LDLRAP1 (BioGRID) [PMID 33961781]; MAF (IntAct/BioGRID) [PMID 20676092, 20676095].
AHR interacts with MED1 (BioGRID) [PMID 17392787]; MFAP5 (BioGRID) [PMID 33961781]; MRRF (BioGRID) [PMID 33961781]; NAA15 (BioGRID) [PMID 33961781]; NAA25 (BioGRID) [PMID 33961781]; NCOA1 (BIND/BioGRID/HPRD) [PMID 12024042, 15641800]; NCOA2 (BIND/BioGRID/HPRD) [PMID 12024042, 15641800]; NCOA7 (IntAct/BioGRID/HPRD) [PMID 10395741]; NCOR2 (IntAct/BioGRID/HPRD) [PMID 10395741, 12139968, 15325265]; NEDD8 (BioGRID/HPRD) [PMID 12215427]; NFE2L2 (BioGRID) [PMID 20395535]; NR2F1 (BioGRID/HPRD) [PMID 10620335, 11368516]; NRIP1 (BioGRID/HPRD) [PMID 10428779, 11551916]; PARP1 (BioGRID) [PMID 35013556]; PLEKHG7 (BioGRID) [PMID 33961781]; POLR3G (BioGRID) [PMID 33961781]; PPM1M (BioGRID) [PMID 33961781]; PPP1R12A (BioGRID) [PMID 33961781]; PSMC2 (BioGRID) [PMID 17392787]; PSMC3 (BioGRID) [PMID 17392787]; PSMC4 (BioGRID) [PMID 17392787]; PSMD3 (BioGRID) [PMID 17392787]; PSMD4 (BioGRID) [PMID 17392787]; PSMD5 (BioGRID) [PMID 17392787]; PTGES3 (BioGRID/HPRD) [PMID 11013261, 11259606, 33961781].
AHR interacts with PUS7 (BioGRID) [PMID 33961781]; QRSL1 (BioGRID) [PMID 33961781]; RAB14 (IntAct/BioGRID) [PMID 30021884]; RAF1 (BioGRID) [PMID 36244648]; RB1 (IntAct/BioGRID/HPRD) [PMID 9712901, 10644764, 11259609, 18524851]; RBX1 (BioGRID/HPRD) [PMID 17392787]; RELA (BioGRID/HPRD) [PMID 11114727, 12181450]; RNF123 (BioGRID) [PMID 29676528]; ROCK1 (BioGRID) [PMID 33961781]; ROCK2 (BioGRID) [PMID 33961781]; RWDD4 (BioGRID) [PMID 33961781]; S100A2 (BioGRID) [PMID 33961781]; SBDS (BioGRID) [PMID 33961781]; SCGB2A2 (BioGRID) [PMID 33961781]; SEC61B (HPRD) [PMID 17392787]; SF3B3 (BioGRID) [PMID 33961781]; SH2D4A (BioGRID) [PMID 33961781]; SHTN1 (BioGRID) [PMID 33961781]; SIRT6 (IntAct/BioGRID) [PMID 28514442]; SLC7A5 (BioGRID) [PMID 26944194]; SLURP1 (BioGRID) [PMID 33961781]; SMAD4 (BioGRID) [PMID 27060206]; SMARCA4 (BioGRID/HPRD) [PMID 11805098]; SP1 (BioGRID/HPRD) [PMID 10471301]; SRC (BioGRID) [PMID 10947077].
AHR interacts with SS18L2 (BioGRID) [PMID 33961781]; STK24 (BioGRID) [PMID 33961781]; STUB1 (BioGRID) [PMID 12837759, 17209571]; SUV39H1 (BioGRID) [PMID 31676321]; TAF4 (BIND/BioGRID/HPRD) [PMID 15641800]; TAF6 (BIND/BioGRID) [PMID 15641800]; TAF7 (HPRD) [PMID 8794892]; TAF9 (BioGRID) [PMID 15641800]; TBL3 (BioGRID/HPRD) [PMID 17392787]; TBP (BIND/BioGRID/HPRD) [PMID 8794892, 15641800]; TERF2IP (BioGRID) [PMID 33961781]; TOMM34 (BioGRID) [PMID 33961781]; TRIM25 (BioGRID) [PMID 29117863]; TRIM52 (BioGRID) [PMID 33961781]; TRIM66 (BioGRID) [PMID 31753913]; TRIP10 (BioGRID) [PMID 33961781]; TSPYL6 (IntAct/BioGRID) [PMID 28514442, 33961781]; UBLCP1 (BioGRID) [PMID 33961781]; UCHL3 (BioGRID) [PMID 32546741]; UTP25 (BioGRID) [PMID 33961781]; VIM (BioGRID) [PMID 27752740]; VIRMA (BioGRID) [PMID 29507755]; VRK1 (BioGRID) [PMID 33961781]; XPO1 (BioGRID/HPRD) [PMID 12065584, 26673895]; ZNF622 (BioGRID) [PMID 33961781].
AHR interacts with ZRANB1 (BioGRID) [PMID 35944360].
AHR is in a complex with ARNT (CORUM) [PMID 17392787]; CUL4B (CORUM) [PMID 17392787]; DDB1 (CORUM) [PMID 17392787]; RBX1 (CORUM) [PMID 17392787]; TBL3 (CORUM) [PMID 17392787].